chromatin
Candida parapsilosis CDC317, Gene Ontology annotations

The ordered and organized complex of DNA, protein, and sometimes RNA, that forms the chromosome.

Identifier: GO:0000785
Parent terms: is a cellular anatomical structure; part of chromosome
Child terms with annotated genes: histone acetyltransferase complex (5); nucleosome (10); euchromatin (6); heterochromatin (28); nucleolar chromatin (1); HULC complex (1); CENP-A containing chromatin (4); Rpd3L-Expanded complex (4); SWI/SNF superfamily-type complex (6)
Aspect: cellular component
Evidence codes: IEA electronic annotation

Genes annotated directly: located in, IEA (81):
- ZCF19 (Zcf19p)
- MCM3 (MCM DNA helicase complex subunit)
- PSF2 (DNA replication protein)
- POL1 (DNA-directed DNA polymerase alpha catalytic subunit)
- HOG1 (mitogen-activated protein kinase)
- RPD31 (histone deacetylase)
- CPAR2_110260 (DNA-directed RNA polymerase III core subunit)
- CTF18 (Ctf18p)
- TUP1 (chromatin-silencing transcriptional regulator)
- HAT1 (histone acetyltransferase catalytic subunit)
- RPO21 (DNA-directed RNA polymerase II subunit RPB1)
- MCM6 (MCM DNA helicase complex subunit)
- SMC4 (condensin subunit)
- CPAR2_206860 (chromatin-binding protein)
- CPAR2_406030 (uncharacterized protein)
- TOP2 (DNA topoisomerase 2)
- RPT2 (proteasome regulatory particle base subunit)
- CPAR2_405120 (cyclin-dependent serine/threonine protein kinase)
- TBF1 (Tbf1p)
- CDC54 (MCM DNA helicase complex subunit)
- POL30 (proliferating cell nuclear antigen)
- SKN7 (kinase-regulated stress-responsive transcription factor)
- BRN1 (condensin subunit)
- TOR1 (phosphatidylinositol kinase-related protein kinase)
- GLC7 (type 1 serine/threonine-protein phosphatase catalytic subunit)
- CDC28 (cyclin-dependent serine/threonine-protein kinase)
- CPAR2_400650 (exosome non-catalytic core subunit)
- MCM2 (MCM DNA helicase complex subunit)
- CPAR2_501090 (uncharacterized protein)
- CPAR2_803900 (uncharacterized protein)
- RFA1 (replication factor A subunit protein)
- CPAR2_204010 (chromatin-remodeling ATPase)
- CPAR2_806460 (proteasome regulatory particle lid subunit)
- ORC1 (origin recognition complex subunit 1)
- CPAR2_403690 (exosome non-catalytic core subunit)
- CKA1 (casein kinase 2 catalytic subunit)
- CDC47 (DNA replication licensing factor MCM7)
- CPAR2_704240 (uncharacterized protein)
- PSF3 (DNA replication protein)
- CPAR2_204410 (uncharacterized protein)
- CPAR2_803330 (transcription factor TFIIIC subunit)
- GCN5 (histone acetyltransferase)
- CPAR2_212030 (RNA polymerase specificity factor)
- SPT7 (SAGA histone acetyltransferase complex subunit)
- CPAR2_100170 (DNA primase subunit)
- RFX1 (Rfx1p)
- HDA1 (histone deacetylase)
- PR26 (proteasome regulatory particle base subunit)
- CDC45 (DNA replication initiation factor)
- CPAR2_207040 (TFIIH complex serine/threonine-protein kinase subunit)
- CPAR2_101380 (SAGA complex subunit)
- CPAR2_407680 (protein kinase activating protein)
- YBL053 (Ybl053p)
- RRP6 (exosome nuclease subunit)
- CPAR2_212050 (cleavage polyadenylation factor subunit)
- CDC6 (AAA family ATPase)
- HST2 (histone deacetylase)
- LIG4 (DNA ligase (ATP))
- CAP1 (DNA-binding transcription factor)
- DPB2 (DNA polymerase epsilon noncatalytic subunit)
- CPAR2_700760 (exosome catalytic subunit)
- CPAR2_300380 (DNA-directed RNA polymerase III subunit)
- CPAR2_107490 (uncharacterized protein)
- CPAR2_209180 (cleavage polyadenylation factor subunit)
- SMC2 (condensin subunit)
- CPAR2_107870 (DNA-directed RNA polymerase III subunit)
- HST3 (NAD-dependent histone deacetylase)
- CPAR2_602120 (uncharacterized protein)
- SWI6 (transcriptional regulator)
- PIF1 (DNA helicase)
- MAD2 (spindle checkpoint protein)
- MEC1 (protein kinase)
- CPAR2_601400 (deubiquitination module subunit)
- CLB2 (B-type cyclin)
- SIT4 (type 2A-related serine/threonine-protein phosphatase)
- CDC48 (AAA family ATPase)
- SSU72 (RNA polymerase II subunit A C-terminal domain phosphatase)
- MCD1 (kleisin alpha)
- DDC1 (Ddc1p)
- CPAR2_500440 (DNA-directed RNA polymerase II core subunit)
- CPAR2_204540 (DNA-directed RNA polymerase III core subunit)

Further genes annotated to more specific terms (43):
- APC1 (anaphase promoting complex subunit 1)
- ARP4 (Arp4p)
- CAS1 (ATP-dependent DNA helicase)
- CPAR2_103380 (uncharacterized protein)
- CPAR2_106020 (uncharacterized protein)
- CPAR2_107090 (uncharacterized protein)
- CPAR2_109360 (DNA-directed RNA polymerase II subunit RPB2)
- CPAR2_202400 (uncharacterized protein)
- CPAR2_205740 (E2 SUMO-conjugating protein)
- CPAR2_206970 (uncharacterized protein)
- CPAR2_403780 (uncharacterized protein)
- CPAR2_500790 (anaphase promoting complex subunit)
- CPAR2_600580 (uncharacterized protein)
- CPAR2_600670 (uncharacterized protein)
- CPAR2_602780 (uncharacterized protein)
- CPAR2_700550 (uncharacterized protein)
- CPAR2_805690 (polynucleotide 5'-hydroxyl-kinase)
- CPAR2_808600 (uncharacterized protein)
- CSE4 (centromeric DNA-binding histone H3-like protein)
- EAF6 (Eaf6p)
- EAF7 (Eaf7p)
- ESA1 (NuA4 histone acetyltransferase complex catalytic subunit)
- ESC4 (Esc4p)
- HHF1 (histone)
- HHF22 (histone)
- HHO1 (histone)
- HHT1 (Hht1p)
- HHT2 (histone)
- HHT21 (Hht21p)
- HOS2 (histone deacetylase)
- HTA2 (histone H2A)
- HTA3 (histone H2AZ)
- LAS1 (rRNA-processing protein)
- MED7 (mediator complex subunit)
- NUP85 (Nup85p)
- PDS5 (Pds5p)
- PST3 (flavodoxin-like fold family protein)
- RAD6 (E2 ubiquitin-conjugating protein)
- SIN3 (transcriptional regulator)
- SNF2 (SWI/SNF catalytic subunit)
- SPT6 (chromatin-remodeling histone chaperone)
- SSN3 (cyclin-dependent serine/threonine protein kinase)
- YCS4 (condensin subunit)
